Organism: Homo sapiens
Source: Harmonizome dataset DISEASES Text-mining Gene-Disease Association Evidence Scores
Set type: disease
Association: gene-disease associations from automated text-mining of biomedical literature
Measurement: association by text-mining

Genes (7):
FLCN CA6 TSC1 C1QBP TGFB3 TGFB2 TSC2

Set: multilocular clear cell renal cell carcinoma
